Organism: Homo sapiens
Source: Harmonizome
Significance values for all gene-SNP pairs testing likelihood that SNP affects gene expression

## chr20_45772991_T_A_b38
SNP on Chromosome 20 (Genotype Tissue Expression, rs6065886)
Genes: WFDC3, WFDC10B

## chr14_22949515_C_T_b38
SNP on Chromosome 14 (Genotype Tissue Expression, rs34136473)
Genes: HAUS4

## chr7_76594881_A_G_b38
SNP on Chromosome 7 (Genotype Tissue Expression, rs75292946)
Genes: ZP3

## chr6_34431102_C_T_b38
SNP on Chromosome 6 (Genotype Tissue Expression, rs7757900)
Genes: RPS10

## chr22_45280797_A_G_b38
SNP on Chromosome 22 (Genotype Tissue Expression, rs2742624)
Genes: UPK3A

## chr17_41381932_G_C_b38
SNP on Chromosome 17 (Genotype Tissue Expression, rs3744390)
Genes: KRT34, KRT19

## chr15_43337233_G_A_b38
SNP on Chromosome 15 (Genotype Tissue Expression, rs12101673)
Genes: MAPDA

## chr22_16776308_C_T_b38
SNP on Chromosome 22 (Genotype Tissue Expression, rs2839999)
Genes: XKR3

## chr6_32607924_G_T_b38
SNP on Chromosome 6 (Genotype Tissue Expression, rs9271070)
Genes: HLA-DRB1

## chr6_159198558_G_A_b38
SNP on Chromosome 6 (Genotype Tissue Expression, rs434503)
Genes: FNDC1

## chr14_23971220_T_C_b38
SNP on Chromosome 14 (Genotype Tissue Expression, rs4982826)
Genes: DHRS4

## chr6_42964462_G_T_b38
SNP on Chromosome 6 (Genotype Tissue Expression, rs1129187)
Genes: PEX6

## chr22_37242181_C_G_b38
SNP on Chromosome 22 (Genotype Tissue Expression, rs35634144)
Genes: RAC2

## chr12_48917745_A_C_b38
SNP on Chromosome 12 (Genotype Tissue Expression, rs11168790)
Genes: ARF3

## chr21_46540580_T_C_b38
SNP on Chromosome 21 (Genotype Tissue Expression, rs9306156)
Genes: S100B, PCNT

## chr16_1448509_T_C_b38
SNP on Chromosome 16 (Genotype Tissue Expression, rs35308339)
Genes: CCDC154

## chr10_98414964_T_C_b38
SNP on Chromosome 10 (Genotype Tissue Expression, rs2147900)
Genes: PYROXD2

## chrX_129709849_T_C_b38
SNP on Chromosome X (Genotype Tissue Expression, rs12689912)
Genes: XPNPEP2

## chr17_50679576_C_T_b38
SNP on Chromosome 17 (Genotype Tissue Expression, rs3785912)
Genes: ABCC3

## chr19_55376727_C_T_b38
SNP on Chromosome 19 (Genotype Tissue Expression, rs4806666)
Genes: TMEM190

## chr3_45538041_T_A_b38
SNP on Chromosome 3 (Genotype Tissue Expression, rs61286189)
Genes: LARS2

## chr1_246551576_G_C_b38
SNP on Chromosome 1 (Genotype Tissue Expression, rs3129577)
Genes: SMYD3, CNST, TFB2M

## chr8_39058085_G_T_b38
SNP on Chromosome 8 (Genotype Tissue Expression, rs7832284)
Genes: ADAM32

## chr1_1217251_C_A_b38
SNP on Chromosome 1 (Genotype Tissue Expression, rs11721)
Genes: SDF4

## chr17_47694450_T_C_b38
SNP on Chromosome 17 (Genotype Tissue Expression, rs62074054)
Genes: TBKBP1

## chr12_6909611_G_T_b38
SNP on Chromosome 12 (Genotype Tissue Expression, rs34371942)
Genes: LRRC23

## chr7_150780504_T_G_b38
SNP on Chromosome 7 (Genotype Tissue Expression, rs6464098)
Genes: AOC1, TMEM176B, TMEM176A

## chr20_48707172_C_T_b38
SNP on Chromosome 20 (Genotype Tissue Expression, rs736659)
Genes: PREX1

## chr15_76552230_C_T_b38
SNP on Chromosome 15 (Genotype Tissue Expression, rs11854850)
Genes: SCAPER

## chr7_150328826_G_T_b38
SNP on Chromosome 7 (Genotype Tissue Expression, rs11764936)
Genes: LRRC61


Collection: GTEx eQTL 2025
